Organism: Homo sapiens
Source: ChEA3 tissue library, colon
Content: genes co-expressed with the factor in samples of this tissue

Co-expressed genes (300):
SHISA8, NPW, KCNH3, LHX2, RP1-85D24.1, PTH2, IRX4, FBXL16, GABRD, CSAG3, GPAT2, RTN4RL2, DNAAF3, SLC22A31, CILP2, ICAM5, GTSF1, ELFN2, GSTM3P1, ISYNA1, MAGEA2, CST6, KHSRPP1, RAC3, CPNE7,
LARGE2, BOP1, OTX1, CTU2, MAGEA3, KLHL17, CDT1, RECQL4, KHDC1L, RASGEF1A, PRRT4, MAGEB2, HS3ST1, CSAG2, GRIN2D, HBE1, SLC10A4, ANKRD19P, ARL14EPL, KREMEN2, M1AP, PITX3, NTSR1, ARHGEF19, KCNQ2,
HOXC9, TNNT1, WNT3A, B4GALNT1, TNNI3, LMX1B, TP73, SPDYC, TAF9P3, DIRAS1, LRFN1, NKX6-1, ZIC2, MSLNL, TMEM151A, CHD5, PLAC8L1, PRAME, UBE2S, AC026954.6, VARS1, CTB-60B18.23, AMH, PNPLA5, HAS3,
FOXC1, HGS, TRIM28, PUF60, DMKN, RPRML, POLRMT, KCNK13, RTBDN, NUP188, PPRC1, SYT3, RP5-882O7.1, UBE2O, KRTAP2-2, SPINDOC, POMGNT2, PABIR2, TLX3, PLK1, AKAP12, LAPTM4B, CCDC137, NACC1, FBXO41,
CRLF1, PAX2, NALF2, XAB2, AP3S1, KIF18B, PKN3, RRP9, WNT16, GPS1, MEIOSIN, PYCR1, SLC16A8, STMN3, HMGA1, TK1, RP11-11A9.1, TONSL, CGB7, FOXD4L4, PKMYT1, GABRQ, UCN, PDP1, CSF2RBP1,
ACTR5, HIGD1AP4, ADGRL1, RBMXL2, NOC2L, GTPBP3, ARHGAP39, TMEM221, SNAPC4, CTXN1, TMEM201, GCSH, EMC8, GAL, TGFBR3L, PRMT5, TNFRSF18, FAAHP1, FASN, ALYREF, ATAD3A, KRTAP2-4, SLC35F3, KHSRP, RP11-114H23.3,
CPLX1, NUP85, ABHD10, CYP24A1, SH2D5, DHX30, CFAP77, CDC20, NME1, DKK1, PLEKHN1, BYSL, ONECUT3, FOXD4, C2CD4C, NPM2, NMU, NXPH4, ESPL1, EEF1A2, SLC4A11, CHPF, DBNDD1, ANKRD63, TUBG1,
HES4, KLC2, TMEM59L, SYTL3, DNAAF5, GEMIN4, UNC13A, KPNA2, FOSL1, SLC4A3, WNT10B, RNPS1, TWNK, RNF208, UTP4, SLC16A3, KRTAP2-5P, EXOSC4, KLK8, TYMS, MAGEB17, ZNF503, AOC2, MRPL38, POLR3G,
FANCA, GUCA1B, FSCN1, LMNB2, STIP1, MCIDAS, MEN1, RP11-252A24.8, PTBP1, CCDC124, MCM5, SHOX2, PPP2R2C, GCAT, THOP1, GAMT, SOX12, CTB-60B18.22, FOXK2, NPM3, TUBB4A, TSPAN5, ZNF579, HSP90AB1, CFAP46,
TEDC2, PWP2, NT5C3B, NELFA, LMTK3, CDCA5, MSX1, PABPC4, SLC27A6, MAPK12, ACD, TSSK5P, NKX1-2, ZNF142, HCN4, CCNF, LRRC14, LINGO1, CARM1, H2AX, CDR2L, ANKRD11, CYP4F22, AC132008.1, GTF2H4,
RBP7, SULT4A1, RHPN1, PAK6, GCN1, GSTT2, SLC6A17, NEIL2, NLRP2, PDF, CDH22, FAM131C, GBX1, SRP68, BP-2171C21.5, HS6ST2, FARSA, SLC25A22, DHX37, BCL9L, ACOT7, CBX2, MACROH2A2, SGTA, ASIC3,
KISS1R, IGF2BP3, CGB2, CHERP, WRAP73, ADM5, TCF25, RUVBL2, PRMT1, NTF4, FAM171A2, FSD1, ASIC1, SMPD4, FOXD4L3, PDCD11, MROH6, PERM1, KRT10-AS1, MYBBP1A, CDH3, CPA4, GINS2, FRMD5, USP39

Transcription factor: NKX2-8 (NK2 homeobox 8)
